Organism: Homo sapiens
Source: miEAA, miRTarBase mature

microRNAs (82):
- hsa-miR-1236-5p
- hsa-miR-1238-5p
- hsa-miR-1245b-3p
- hsa-miR-1252-5p
- hsa-miR-1277-5p
- hsa-miR-1291
- hsa-miR-135a-3p
- hsa-miR-190a-3p
- hsa-miR-204-3p
- hsa-miR-2110
- hsa-miR-3153
- hsa-miR-3192-5p
- hsa-miR-3199
- hsa-miR-320a-3p
- hsa-miR-320b
- hsa-miR-320c
- hsa-miR-320d
- hsa-miR-328-3p
- hsa-miR-3915
- hsa-miR-3919
- hsa-miR-3924
- hsa-miR-3928-3p
- hsa-miR-4314
- hsa-miR-4330
- hsa-miR-4429
- hsa-miR-4515
- hsa-miR-4646-5p
- hsa-miR-4658
- hsa-miR-4667-5p
- hsa-miR-4668-5p
- hsa-miR-4700-5p
- hsa-miR-4715-3p
- hsa-miR-4758-5p
- hsa-miR-4765
- hsa-miR-4780
- hsa-miR-501-3p
- hsa-miR-5011-5p
- hsa-miR-502-3p
- hsa-miR-5093
- hsa-miR-548a-5p
- hsa-miR-548ab
- hsa-miR-548ad-5p
- hsa-miR-548ae-5p
- hsa-miR-548ak
- hsa-miR-548am-5p
- hsa-miR-548ap-5p
- hsa-miR-548aq-5p
- hsa-miR-548ar-5p
- hsa-miR-548as-5p
- hsa-miR-548au-5p
- hsa-miR-548ay-5p
- hsa-miR-548b-5p
- hsa-miR-548bb-5p
- hsa-miR-548c-5p
- hsa-miR-548d-5p
- hsa-miR-548h-5p
- hsa-miR-548i
- hsa-miR-548j-5p
- hsa-miR-548o-5p
- hsa-miR-548w
- hsa-miR-548y
- hsa-miR-5580-3p
- hsa-miR-559
- hsa-miR-5681a
- hsa-miR-577
- hsa-miR-6077
- hsa-miR-619-5p
- hsa-miR-622
- hsa-miR-6506-5p
- hsa-miR-651-3p
- hsa-miR-6733-5p
- hsa-miR-6739-5p
- hsa-miR-6760-5p
- hsa-miR-6775-3p
- hsa-miR-6790-5p
- hsa-miR-6851-3p
- hsa-miR-7160-5p
- hsa-miR-7845-5p
- hsa-miR-8052
- hsa-miR-8089
- hsa-miR-9-3p
- hsa-miR-942-5p

microRNA set: GTPBP2
